Organism: Mus musculus
Source: Enrichr library ChEA 2022
Set type: target genes near binding peaks of a transcription factor in ChIP experiments
Resource: https://maayanlab.cloud/chea3/

Genes (976):
Gpr50 Ctdsp2 Mad1l1 L1td1 Gng2 Aurka Scfd2 Twf2 Rbpms2 Sesn2 Grm6 Btn2a2 Gjb3 B3gnt7 Gbx2 Rps8 Cachd1 Slc1a3 Klhl21 Ankrd6 Gpx4 Rcc2 Fzd8 Bahcc1 Fkbp4
Kncn Rpl17 Cbx5 Max Gna14 Rragd Zbtb17 Cdc25a Pdhb Ankrd1 Nedd4 Prcc Actn4 Pdgfc Eif4a2 Trim62 Top3a Cysltr1 Dyrk3 Zbed3 Phpt1 Cdc14b Slc1a5 Grip1 Lrrtm3
Abcc4 Hsp90aa1 Adamts6 Pou5f1 Thap2 Prtg Clk1 Sall3 Snrpn Rhoa Ephx2 Gjb4 Slc15a1 Hmgcr Evx1 Hsdl2 Uhrf2 Trpm1 Trp53 Gabrp Anxa11 Snx10 Prkacb Ifitm1 Patz1
Mdga1 Gprc5b Rarg Armcx1 Cst3 Tspan9 Ddc Reep3 Mog F13b Tbc1d15 Neurog1 Gtf3c3 Slc25a1 Crp Prep Capzb Gls2 Maml1 Dbf4 Capns1 C1qc Ttc9b Rhpn2 Thbs2
Epc1 Mogat2 Srgap3 Hspb8 Uaca Cryzl1 Tyro3 Frem2 Tead3 Lefty1 Prdx4 Epc2 Fundc1 Lima1 Gfod1 Jag1 Ncam1 Gtf2ird2 Gsta3 Tomm40l Etv1 Osbp2 Pef1 Chm Hoxb13
Rrn3 Bmf Dag1 Hdc Zc3h11a Ankrd44 Pdpn Tceal8 Sema3e Stat4 Lrpap1 Rps26 Podxl Zfr Ppcdc Ddi2 Ralb Ccdc38 Elovl7 Tigd4 Ppp1r9a Mas1 Trim40 Rtn4 Porcn
Muc1 Taf1 Nkx2-2 Nt5e Nphs1 Nod1 Rps14 Ticam2 Cd2ap B4galt1 Slc25a4 Dmxl1 Gnas Lyrm1 Chd2 Foxp4 Acp5 Fbxl14 Amacr Nme4 Fut9 Phf13 Mrps23 Zc3hav1l Ppic
Ttc23 Raf1 Laptm4b Sbno1 Cdx4 Pik3c2g Phf12 Kbtbd8 Smyd2 Cdkn1c Adnp Casp3 Mmp11 Yes1 Arl2 Arfgef2 Ehmt1 Sh3gl2 Ptch1 Rfng Commd3 Utf1 Mllt6 Hlf Fhl3
Zfp57 Etv4 Itgb3 Slc9a2 Zmat5 Heg1 Baiap2l1 Pde1b Pcdhga12 Sgce Dst Usp48 Acp6 Tor2a Cd4 Mycn Psat1 Cdh13 Tcta Slc5a11 Soat1 Gnat1 Cdx2 Vgll4 Ankrd10
Cd2 Id3 Slc5a1 Map4k4 Hps3 Nif3l1 Zfp36l1 Decr2 Bcat1 Ahdc1 Slc25a13 Nsmaf Uck2 Pak4 Rhof Rdx Prr11 Kcmf1 Ank3 Ext1 Zc3h3 Fnbp1 Mcf2l Cited2 Dppa2
Unc5b Agpat3 Gadd45g Tgfbr3 Snx11 Emb Nr1i3 Sh3kbp1 Mybl1 Gpc6 Ppil3 Nufip2 Pvr Rpl29 Smarca2 Fbxl5 Rax Vrk1 Kcnk5 Nfkbia Katnal2 She Nr6a1 Gcnt2 Vegfc
Tmod3 Sp3 Abca6 Ogt Tspan17 Cldn5 Kifc1 Slc25a40 Prrg4 Ldlrad3 Crygc Eomes Rbbp7 Scn1a Ptger2 Kif11 Slc25a36 Tmbim1 Fip1l1 Il17rd Mesp2 Gip Slc25a20 Parp1 Slpi
Igsf3 Ddit4 Lnx2 Rest Fzd10 Sap30 Src Snx16 Kctd3 Tbc1d13 Acsbg2 Cripto Arhgef18 Elovl6 Astn1 Pbk Slc9a9 Pcsk1n Fndc1 Satb1 Ahcy Upp2 Hoxd13 Tnk2 Ralgps2
P4ha3 Nin Gnai2 Sash1 Cdx1 Urm1 Cic Tas1r1 Rgmb Fscn1 Zbtb38 Efna4 Fbxo27 Rab38 Cbx1 Arnt Spire1 Setd1b Tmem51 Nrf1 Tbc1d25 Dixdc1 Rapgef5 Rffl Lemd1
Pik3r5 Cdyl Grm4 Coil Arid5b Smpdl3b Ntn1 Timm13 Ptprt Gtpbp6 Lrrc28 Invs Slco5a1 Pitx2 Stam Apof Glud1 Leng9 Rfx2 Pdcl2 Dgcr2 Cmas Ptk7 Prkci Taar5
Fubp3 Xkr9 Nrip1 Hyal3 Pla2g10 Nes Wdr82 Lama5 Fbxo15 Slc43a1 Sbsn Pdgfa Tle3 Nfatc2ip Clec12a Larp7 Mybl2 Apobec1 Cyb5r4 Zic5 Stk40 Stx3 Rev3l Megf9 Tbl1xr1
Fgf5 Glt1d1 Pipox Zic2 Spred2 Ina Casq2 Tcea3 Ldhb Socs3 Rcor2 Pde7a Ankrd11 Zfp1 Mrgpre Jam2 Nr0b1 Ss18 Smarcd3 Sfxn1 Abcd3 Sidt1 Slc39a2 Rabgap1l Pdcd7
Mtmr12 Enpp3 Grap2 Tnfrsf1b Dcc Slc6a7 Slc35b4 Hyal2 Ap3b2 Lpp Hspb1 Klhl5 Cuedc2 Itsn1 Lcor Arhgap24 Zbtb1 Lysmd3 Spp1 Mrpl51 Hs6st2 Lats2 Vim Tbc1d9 Sulf2
Arhgap17 Dab2ip Adipor2 Fgf4 Trim25 Ifitm2 Plekhg3 Trim71 Asxl1 Cenpm Lmx1b Tdrd3 Xrn2 Copz2 Aldh2 Epb41l1 Set Il6st Spry2 Slc9a8 Dtna Eno1 Gja1 Mov10 Mtss1
Dmd Gprc5a Ywhag Rfx4 Ankrd35 Taar6 Mtf2 Armc10 Lactb2 Cwf19l2 Cobl Amotl2 Trim36 Dlc1 Rcl1 Asns B4galt6 Foxb1 Has3 Mcl1 Nol9 Rxra Slc19a3 Acvr1 Gli2
Sox13 Baz2b Nhsl1 Slc37a1 Avpi1 Pcdh8 Rpe Morc3 Lmbrd2 E2f1 Ssr2 Cntfr Cdh1 Ezh1 Tnfrsf19 Nfat5 Wdr55 Pafah1b3 Slc38a4 Abhd11 Pla2g1b Peg10 Fgfr1 Btg1 Ldhd
C1qtnf5 Slc7a7 Pura Arih2 Phactr1 Cidea Anln Eras Itpr1 Smad7 Sppl3 Kif18a Pip5k1a Mlh3 Rxfp4 Thoc1 Tdg Cga Pcdhgc3 Rusc2 Ndufv2 Lap3 Rgs12 Nav1 Rps4x
Cd200r1 Oxr1 Unc13d Ccr7 Kcnj9 Enoph1 Klf2 Slc3a2 Gabpb2 Ric8b Fgf17 Setx Lgr4 Rbms2 Eef2k Ms4a10 Kifc3 Wasf3 Mcf2 Rtp4 Mdm2 Trh Aqp3 Lrrc36 Gtf2b
Tec Hhat Adam23 Lrrc34 Kctd6 Dkk1 Zdhhc23 Dcun1d3 Kit Etv5 Ptprg Phc1 Ifrd2 Morc1 Mcc Slc29a1 Ostf1 Grhl2 Pim1 Rpl21 Slc25a28 Bst1 Otx2 Fsd1l Qtman
Dusp6 Pde8b Lrrn2 Mgat3 Kif21b Ly75 Tmc7 Ndufs6 Jam3 Hs6st1 Sox7 Vangl1 Luzp1 Onecut1 Cldn3 Pdk1 Csnk1a1 Csrp1 Ccnjl Cldn4 Lrrc2 Pnp Tmem140 Pdss1 Nudt13
Frmd4b Magi1 Ebf4 Abcc12 Zranb3 Slc7a3 Rps19 Gdf3 Kif21a Pla2g4e Dmkn Lmnb2 Letmd1 Lefty2 Hoxb1 Coq2 Foxp1 Spire2 Bmi1 Mapkap1 Pou2f3 Kcnmb2 Dnd1 Lasp1 Kif3a
Rps6ka5 Pax6 Smcr8 Itgb5 Gpt2 Ulk1 Nkx6-2 Mrps31 Akap1 Tac4 Aqp11 Cask Smarcad1 Bach1 Slc6a15 Nanos3 Ipmk Tcap Tpd52 Fem1b Ireb2 Wdr47 Mmp15 Hirip3 Skp2
Slc15a4 Prkar2a Mmp20 Ccnc Hoxb6 Pdzd4 Sox2 Naca Schip1 Tmem59 Ppp3r1 Mkrn1 Crygd Irx5 Nr5a2 Nxph3 Abcg1 Kirrel2 Cdc42ep3 Cstf1 Stk38 Elmo1 Btla Actn1 Dnmt3b
Ptpn2 Slc25a26 Nit2 Prdx6 A4galt Amt Spic Fzd5 Chd7 Fzd2 C1qa Rhd Coro6 Gstm3 Gps1 Csnk2a1 Rcn1 Ppp2r2d Plcxd1 Lrrc45 Popdc3 Defb1 Rpap1 Lonrf2 Aprt
Gpa33 Ddah1 Itpk1 Gclc Csn3 Dip2b Ptbp2 Epha1 Anxa7 Tor3a Slc67a1 Epn2 Pomp Spats1 Dido1 Sypl2 Palmd Syncrip Relb Rps29 Eed Zbtb16 Gpc4 Dll1 Moap1
Hoxc12 Vps11 Cul2 Tmem63a Arl15 Wwtr1 Dmtn Mxi1 Sh2b1 Sptlc2 Snapc3 Efnb3 Ccbe1 Shf Adra1a Mobp Adam19 Tbl1x Klf8 Lhx4 Gtf2a1 Dlgap2 Dnmt3a Cops5 Lhfpl2
Klf9 Abcd4 Pkmyt1 Ldhal6b Efhb Lsm10 Zfhx2 Dgke Prmt8 Foxd4 Cd38 Fzd7 Hmgb3 Dpep1 Hyal1 Nfib Rif1 Uhrf1 Arrdc5 Slc39a14 Tigd2 Prdm14 Rfc5 Olfml2a Mafa
Trim31 Rbm14 Spin1 Shroom3 Ccnd3 Mrpl36 Fbxo22 Nudt1 Usp3 Hexb Mapk4 Flcn Snurf Eif1 Ypel2 Sms Fgr Axin2 Krtap5-5 Nkx1-2 Trib2 Ctsf Dhx32 Dennd2c Ufm1
Sdcbp2 Stk35 Hbegf Rbl2 Tmeff1 Tmem145 Tm9sf4 Hoxb7 Glrx2 Sp5 Cnn3 Ncor1 Sh2d4b Sema4b Fn1 Aqr Rhobtb2 Dusp12 Cep78 Upk1a Rhob Chd3 Manea Apoa2 Serpinh1
Ptgs1 Tgif2 Cspp1 Rxrg Sumo3 Pdlim3 Sall4 Tspan32 Jarid2 Ubl5 Csf2ra Flrt3 Asb1 Cpne9 Tfdp1 Wdr33 Gadd45a Actc1 Foxa2 Ube2e1 Pde1a Gsn Cald1 Mafb Adrb3
Nanog Acot1 Rasgrp1 Dppa5a Bdh1 Upp1 Spred1 Wnt3 Ptpn6 Anp32a Dnajb6 Matn3 Slc41a2 Id1 Rerg Fgfr2 Nfasc Hoxa1 Pmaip1 Trim26 Trak1 G6pc2 Mbtps2 Bcar3 Scn5a
Tcf20 Slc23a2 Atn1 Pdia6 Cgnl1 Msh6 Tcf3 Dusp1 Itga9 Plcg2 Nr2e1 Plekha1 Frzb Spag9 Pdlim1 Pccb Kcnj15 Adpgk Twsg1 Rnf182 Gck Cacybp Foxd1 Sp9 Tnip1
Fbxl13 Gpd2 Rai14 Pcdhgc4 Zmym1 Stk38l Dusp14 Tcf4 Myc Acly Gemin4 Utrn Rassf3 Lmo3 Dppa3 Msh2 Rbbp5 Chchd2 Lrrc18 Cln5 Rap1b Elavl2 Grsf1 Gad2 Ubl3
Fbxl12 Klhl7 Epb41l3 Nucks1 Nodal Phospho2 Wnt8a Fhit Hoxd12 Frs2 Rnf26 Pcdhgc5 Ccnd1 Ror1 Cept1 Snai1 Ube2h Slc35f2 Dpagt1 Scgb3a1 Dapp1 Ifnar1 Rps23 Barhl1 Mcrs1
Smarcd1

Set: TCF3 18692474 ChIP-Seq MESCs Mouse
Study: PMID:18692474
